Gene list: GOBP_POSITIVE_REGULATION_OF_NEURON_DIFFERENTIATION
Species: Homo sapiens
Database: MSigDB 2026.2.Hs, GO biological process
Description: positive regulation of neuron differentiation
Exact source: GO:0045666

Members (62):
ZC4H2, TCF4, APP, MMD, HOXD3, DLX2, ARHGEF2, MMD2, PROX1, ECT2, NBL1, NEUROG3, HEYL, CXCL12, MIR511, IMPACT, FGF20, ADRA2C, NGF, RHOA, SIN3A, NEUROD2, PCP4, ATOH1, VWC2,
SH3GL3, REST, BRINP1, KCTD11, TRIM32, FGFR1, TCF3, BRINP2, MIR146A, MICOS10-NBL1, GATA2, MIR137, S100B, RARA, EPO, DMD, ADRA2B, MEF2C, BEND6, NCOA1, NRCAM, BRINP3, GDPD5, DKK1, DLX1,
MAP1B, ZEB1, NEUROG1, GDF5, CPNE1, BMP2, NEUROD1, NKX2-5, ASCL1, TRPC5, SOX11, SHOC2
